negative regulation of skeletal muscle tissue regeneration
Macaca mulatta, Gene Ontology annotations

Any process that stops, prevents, or reduces the frequency, rate or extent of skeletal muscle regeneration.

Identifier: GO:0043417
Synonyms: down regulation of skeletal muscle regeneration; down-regulation of skeletal muscle regeneration; downregulation of skeletal muscle regeneration
Parent terms: is a regulation of skeletal muscle tissue regeneration; is a negative regulation of developmental growth; is a negative regulation of wound healing
Regulates: negatively regulates skeletal muscle tissue regeneration
Aspect: biological process
Evidence codes: IEA electronic annotation

Genes annotated directly (2):
- MYOZ1 (myozenin 1): involved in, IEA
- ABHD17A (abhydrolase domain containing 17A, depalmitoylase): involved in, IEA
